Organism: Candida parapsilosis CDC317
Source: Gene Ontology annotations
Aspect: biological process
Evidence codes: IEA electronic annotation

Genes annotated directly (2):
- POL2 (DNA polymerase epsilon catalytic subunit): acts upstream of or within, IEA
- DPB2 (DNA polymerase epsilon noncatalytic subunit): acts upstream of or within, IEA

GO term: CMG complex assembly
The aggregation, arrangement and bonding together of a set of components to form the CMG complex, a protein complex that contains the GINS complex, Cdc45p, and the heterohexameric MCM complex, and that is involved in unwinding DNA during replication. The process begins when additional proteins (e.g. Cdc45 and Sld3) join the loaded, inactive double MCM hexamer at replication origins, and ends when Mcm10 triggers the separation of the Mcm2-7 double hexamers, forming two active CMG complexes.
Identifier: GO:0140529
Parent terms: is a DNA replication preinitiation complex assembly; part of nuclear cell cycle DNA replication initiation
